# mmu-miR-7659-5p

Organism: Mus musculus
Source: DIANA-TarBase v9

Targets supported by HITS-CLIP (5):
- Bcas2 (BCAS2 pre-mRNA processing factor)
- Il1r1 (interleukin 1 receptor, type I)
- Mdh1 (malate dehydrogenase 1, NAD (soluble))
- Nfil3 (nuclear factor, interleukin 3, regulated)
- Zfp217 (zinc finger protein 217)
